Gene set: respiratory distress
Species: Mus musculus (genes given as human orthologs)
Database: Harmonizome dataset MPO Gene-Phenotype Associations
Link: http://www.informatics.jax.org/searches/Phat.cgi?id=MP:0001954
Set type: phenotype
Association: gene-phenotype associations from phenotyping studies of knockout mice
Measurement: association by various assays depending on phenotype

Genes (167):
SLC27A4 MTM1 SP7 FOXG1 DMRT2 FOXF1 DSCAM TBX22 SLC5A3 BSG NDN SFTPB HEY2 COL4A1 GIT1 NEU1 MAPK6 CRB3 SLIT3 SIM2 CUL7 KL PAX3 HOXB4 MSX1
SCN2A COL1A1 DBT IGF2R KDM6A TRPS1 MAFB ABCA3 NKX3-2 EGR2 PROP1 SFN FBXW8 BPNT2 RYR1 GPR4 SOX5 TLX3 GAD1 TUBB2B INPPL1 ACAN TGFB3 FKBP8 MECP2
DNAH5 COL2A1 CYP26B1 ELK3 NDST1 SOX9 EDNRB ROR2 ALDH1A3 DGKD DLX5 SOX2 HCK EGFR HSPA5 CDKN1C STK40 THRB FGFR3 COL5A2 TUBB3 SCNN1A TCOF1 PDS5B TMEM38B
MYF6 CYP1A2 NFIB ROR1 ADAM17 FGFRL1 SLC6A9 PTGES3 TNNI3 DVL3 NABP2 FBLN1 NPAS3 DACH1 DLG1 MDFI SUCO TBX18 PLAGL1 VEGFA PHF14 DISP1 TCF15 TGFB2 HOXB2
NOS3 CLEC1B MAN1A2 MYCBP2 TSHZ1 GNAS SULF2 FGF9 LACTB2 NDUFS4 TIMP3 NR3C1 PAX9 TPH1 RAPSN CEBPA LPCAT1 E2F3 MYCN JAG2 FGFR2 EPAS1 MN1 DERL2 ZEB1
PRDM16 FBN1 LTBP4 SOX6 KCNJ2 GRIN1 ITGA9 PEX5 SMPD3 PARL TCF21 PEX13 SCG5 NEDD4L ACKR3 LAMC2 CRHR1 DLX2 CHST11 MMUT PROX1 TPP1 FKBP1A GLI3 SCN8A
ENG GREM1 CC2D1A ZFAND5 SMPD1 PHOX2A ABCA1 ADGRF5 PKD1 PDS5A TSHZ3 LDB3 PRRX1 HOXA5 FSTL1 DCC ASCL1
